protease binding (GO:0002020)
Caenorhabditis elegans, WormEnrichr library GO Molecular Function AutoRIF Predicted zscore

Set type: genes predicted for the term from their co-expression with genes already linked to it

Genes (200):
aat-3, adm-2, akap-1, ama-1, atg-9, attf-3, B0511.12, bltp-2, bris-1, bug-1, C01F1.6, cam-1, cbp-1, cdh-1, cept-2, cfi-1, chc-1, cip-2A, clr-1, cmtr-1, cnk-1, cpt-1, cyld-1, daf-2, daf-4,
daf-8, dagl-2, dgk-4, dhhc-8, dip-2, dock-11, eat-6, efr-3, egl-10, egl-19, egl-27, egl-4, F07C6.4, F28C1.3, F41H10.3, F54C8.6, F56C9.10, fhip-1, fmil-1, fnip-2, fzr-1, gap-3, gck-4, gei-17, gld-4,
gldi-3, hda-4, hecd-1, hgap-2, hipr-1, hpo-11, hum-1, ilcr-2, inpp-4B, jac-1, K09F5.6, K10C3.4, kin-4, larp-1, lat-1, let-526, let-711, let-765, lin-14, lin-36, lin-41, lin-59, lst-6, M01B12.4, M03C11.3,
M04F3.5, M106.2, maco-1, magi-1, magu-1, marc-6, mask-1, max-2, mca-3, mig-38, mnk-1, mpz-1, mrck-1, mtm-10, mtm-3, nhl-2, nlr-1, npp-14, npp-7, nte-1, nxf-1, olrn-1, pac-1, pad-1, par-1,
par-3, par-4, pcf-11, pde-2, pezo-1, phka-1, phkb-1, phkg-1, pifk-1A, pipp-4P, pis-1, pkc-1, plc-1, pld-1, plx-1, plx-2, pmr-1, pod-1, pqn-20, pqn-87, ptc-1, ptp-3, rabx-5, rbc-1, rbc-2,
rde-12, reps-1, ret-1, rga-9, rig-4, rin-1, rme-8, rpi-2, rpm-1, sam-10, sax-7, scpr-1, sel-2, set-16, skn-1, slo-1, sma-9, snf-6, snx-13, spc-1, ssl-1, sur-2, syg-1, T04C9.1, T24B8.7,
T28B11.1, tat-5, tbc-14, tbc-9, tcer-1, ten-1, tftc-1, tmem-131, tol-1, trpp-9, tsct-2, tsg-101, ttc-17, ttc-7, tub-2, twk-2, ubxn-3, unc-11, unc-116, unc-16, unc-26, unc-33, unc-34, unc-40, unc-44,
unc-53, unc-70, unc-73, vab-1, vps-11, vps-15, vps-50, wdfy-3, wnk-1, wve-1, Y39G10AR.11, Y43F8C.3, Y50D7A.8, Y51F10.3, Y54G2A.26, Y71F9B.6, Y71G10AR.4, Y71G12B.13, Y71H2B.8, Y75B8A.13, zfh-2, zfp-1, ZK688.5, zoo-1, ztf-7
